Organism: Homo sapiens
Source: miEAA, NPInter mature

microRNAs (36):
- hsa-miR-128-3p
- hsa-miR-1289
- hsa-miR-130b-3p
- hsa-miR-132-3p
- hsa-miR-144-3p
- hsa-miR-151a-3p
- hsa-miR-212-3p
- hsa-miR-27a-3p
- hsa-miR-27b-3p
- hsa-miR-302a-3p
- hsa-miR-302c-3p
- hsa-miR-3138
- hsa-miR-3143
- hsa-miR-3173-3p
- hsa-miR-3198
- hsa-miR-369-3p
- hsa-miR-374a-3p
- hsa-miR-374b-3p
- hsa-miR-376a-3p
- hsa-miR-376a-5p
- hsa-miR-376b-3p
- hsa-miR-376c-3p
- hsa-miR-4282
- hsa-miR-4294
- hsa-miR-4309
- hsa-miR-466
- hsa-miR-485-3p
- hsa-miR-513a-3p
- hsa-miR-513b-5p
- hsa-miR-513c-5p
- hsa-miR-526b-3p
- hsa-miR-543
- hsa-miR-578
- hsa-miR-590-3p
- hsa-miR-598-3p
- hsa-miR-885-3p

microRNA set: SCG2
